autosomal dominant sideroblastic anemia 4
Saccharomyces cerevisiae S288C, Alliance of Genome Resources disease annotations

A sideroblastic anemia characterized by an autosomal dominant inheritance pattern.

Identifier: DOID:0060335
Synonyms: AUTOSOMAL DOMINANT SIDEROBLASTIC ANEMIA; SIDBA4; sideroblastic anemia 4
Parent terms: is a autosomal dominant disease; is a sideroblastic anemia
Evidence codes: IEA electronic annotation

Associated genes (2):
- ECM10 (Hsp70 family ATPase ECM10): implicated via orthology, IEA based on HSPA9 (Hsa)
- SSC1 (Hsp70 family ATPase SSC1): implicated via orthology, IEA based on HSPA9 (Hsa)
